intracellular signal transduction
Schizosaccharomyces pombe, Gene Ontology annotations

The process in which a signal is passed on to downstream components within the cell, which become activated themselves to further propagate the signal and finally trigger a change in the function or state of the cell.

Identifier: GO:0035556
Parent terms: is a signal transduction
Child terms with annotated genes: cell cycle checkpoint signaling (67); phosphorelay signal transduction system (5); ER-nucleus signaling pathway (17); osmosensory signaling pathway (1); endoplasmic reticulum unfolded protein response (16); stress-activated protein kinase signaling cascade (6); TOR signaling (21); mitochondria-nucleus signaling pathway (1); signal transduction in response to DNA damage (34); phosphatidylinositol-mediated signaling (5); RAM/MOR signaling (6); intracellular signaling cassette (65)
Aspect: biological process
Evidence codes: IBA biological aspect of ancestor; IC inferred by curator; IEA electronic annotation; IGI genetic interaction; IMP mutant phenotype; IPI physical interaction; ISO sequence orthology; NAS non-traceable author statement

Genes annotated directly (11):
- cyr1 (adenylate cyclase): involved in, IEA; IBA
- dsk1 (SR protein-specific kinase Dsk1): involved in, NAS
- ecm33 (extracellular leucine-rich repeat domain, receptor L domain-like Ecm33): involved in, IGI with pmk1 PMID:20032302
- igo1 (serine/threonine protein phosphatase inhibitor Igo1): involved in, IMP PMID:26776736
- plo1 (Polo kinase Plo1): involved in, IMP PMID:15917811
- ppk18 (serine/threonine protein kinase Ppk18): involved in, IMP PMID:26776736; IBA
- sck1 (serine/threonine protein kinase S6K family Sck1): involved in, IGI with pka1 PMID:9560431; IBA
- sck2 (serine/threonine protein kinase S6K family Sck2): involved in, IGI with pka1 PMID:9560431; IBA
- skb5 (Shk1 kinase-binding protein 5): involved in, IPI with shk1 PMID:10593886
- wsc1 (transmembrane receptor Wsc1): involved in, ISO
- ymr1 (myotubularin family phosphatidylinositol-3-phosphatase): involved in, IC

Genes annotated directly: involved in, IEA (12):
gef2 iml1 plc1 pld1 rad3 rga8 rgf1 rgf2 rgs1 scd1 spg1 tel1

Genes annotated directly: involved in, IBA (22):
- sid1 (PAK-like GC kinase Sid1)
- hrk1 (haspin-like kinase Hrk1)
- pdk1 (serine/threonine protein kinase Ppk21/Pdk1)
- mug27 (protein kinase Mug27/Slk1)
- pit1 (serine/threonine protein kinase Pit1)
- pmk1 (MAP kinase Pmk1)
- orb6 (serine/threonine protein kinase Orb6)
- glc8 (protein phosphatase regulatory subunit Glc8)
- tea5 (serine/threonine protein kinase Ppk2)
- ppk31 (serine/threonine protein kinase Ppk31)
- ppk6 (serine/threonine protein kinase Ppk6)
- cek1 (serine/threonine protein kinase Cek1)
- ppk33 (serine/threonine protein kinase Ppk33)
- pck1 (protein kinase C (PKC)-like Pck1)
- mde3 (serine/threonine protein kinase Mde3)
- shk2 (PAK-like kinase Shk2)
- nak1 (PAK-like kinase Nak1)
- ksg1 (serine/threonine protein kinase Ksg1)
- sid2 (serine/threonine protein kinase (NDR family) Sid2)
- pck2 (protein kinase C Pck2)
- shk1 (PAK-like kinase Shk1)
- ppk11 (PAK-like kinase Ppk11)

Further genes annotated to more specific terms (181):
cdc25, ire1, nbs1, gcn2, ncs1, cpc2, SPOM_SPAC6B12.13, ste20, hus1, spa2, ero12, nro1, rhb1, chk1, cdc2, rga3, amk2, lcb4, mip1, cdc13, ste4, sog2, etd1, mrs6, srw1,
gcn1, SPOM_SPAC16E8.13, mrc1, pek1, hta1, wis4, ski2, ahk1, pik3, mph1, ssp1, pim1, rad50, mad1, spc7, tor2, dfp1, ark1, rad17, ski7, stt4, elg1, psk1, mdb1, byr1,
wee1, lam2, cdc48, ste7, SPOM_SPAC18B11.11, cdr2, dss4, mcs4, gdi1, tor1, cdc45, efc25, rga7, mak3, cdc7, sre1, cig2, oga1, pkd2, sfr1, prz1, ero11, par1, sid4, ksp1,
ppb1, hhp2, bip1, gsk3, dsc3, tsc2, rgf3, win1, cnb1, eme1, ufd1, hta2, rcn1, dsc2, pom1, mad3, rum1, slp1, dsc1, rad26, swi3, hsk1, rga6, wis1, mkh1,
dbl3, cdc14, ubc4, ssp2, ase1, cdr1, swi1, cif1, rga10, rdi1, rbd2, mad2, SPOM_SPAC1687.17C, lam4, lam1, byr2, mpr1, ctp1, dsc5, yos9, mor2, wat1, rad25, rga9, mks1,
clp1, bit2, dsc4, toc1, set9, rfc5, rad9, cds1, arf6, rad4, lam3, gsk31, sbp1, tco89, rfc4, cdt1, mob2, hbs1, otu1, dma1, erm1, rfc3, bub1, dcr2, mus81,
rga2, tpx1, sty1, pmo25, mob1, sin1, crb2, bit61, mak2, bub3, dom34, rga4, rfc2, rad1, pik1, mak1, spk1, mre11, yih1, rqh1, mek1, ptc2, cdc11, ras1, ste6,
scp1, tip41, tap42, rad24, der1, bxi1
